Organism: Drosophila melanogaster
Source: Gene Ontology annotations
Aspect: biological process
Evidence codes: IMP mutant phenotype; ISS sequence or structural similarity

Genes annotated directly (1):
- Kyat (Kynurenine aminotransferase): involved in, IMP PMID:40628212; ISS

GO term: kynurenic acid biosynthetic process
The chemical reactions and pathways resulting in the formation of kynurenic acid, 4-hydroxyquinoline-2-carboxylic acid.
Identifier: GO:0034276
Synonyms: 4-hydroxyquinoline-2-carboxylic acid biosynthetic process; kynurenic acid anabolism; kynurenic acid biosynthesis; kynurenic acid synthesis
Parent terms: is a kynurenic acid metabolic process; is a monocarboxylic acid biosynthetic process
